Gene set: GOBP_TYPE_II_INTERFERON_PRODUCTION
Species: Mus musculus
Database: MSigDB 2026.2.Mm, GO biological process
Description: type II interferon production
Exact source: GO:0032609

Members (126):
Clec7a, Cd1d1, Il12a, Sh2d1b1, Wnt5a, Mir155, Jak2, Tnf, Il36rn, Cd244a, Tnfrsf13c, Cd96, Isl1, Cd2, Scrib, Txk, Zfp683, Hspd1, Il12rb2, Zc3h12a, Tlr9, Sirpa, Vsir, H2-Q7, Pglyrp4,
Tlr8, Il33, Hmgb1, Cd47, Il27ra, Fzd5, Isg15, Flt3, Ripk3, Pycard, Tyk2, Nras, Irgm1, Ccr7, Slc11a1, Arid5a, Il21, Il2, Irf8, Cd226, Xcl1, Klrk1, Il1b, Ifnb1, Il1r1,
Il10, Cd40lg, Tnfsf4, Slamf6, Prnp, Ccr2, Mir21a, C1qbp, Lta, Cd3e, Il23r, Il12b, App, Laptm5, Klre1, Scgb1a1, Nod2, Fadd, Pglyrp3, Ptpn22, Lgals9, Uba5, Pdcd1lg2, Slamf1, Cd27,
Gimap5, Foxp3, Il1rl1, Rara, Ripk2, Abl2, Ifnar1, Nr1h4, Cd14, Tlr4, Abl1, Hras, Il20rb, Ufc1, Il18r1, Tlr3, Tnfsf9, Cyrib, Il12rb1, Pde4d, Il23a, Nlrp6, Zp3, Cebpg, Pglyrp1,
Sash3, F2rl1, Il18, Gimap3, Il27, Gas6, Ufsp2, Cd160, Slc7a5, Axl, Bcl3, Ulbp1, Crtam, Gata3, Ddit3, H2-M3, Cd274, Zfpm1, Pde4b, Pglyrp2, Ticam2, Tlr7, Carmil2, Havcr2, Cd276,
Runx1
